# linear polyubiquitin binding

Organism: Canis lupus familiaris
Source: Gene Ontology annotations
Aspect: molecular function
Evidence codes: IBA biological aspect of ancestor; IEA electronic annotation

Binding to a linear polymer of ubiquitin. Linear ubiquitin polymers are formed by linking the amino-terminal methionine (M1) of one ubiquitin molecule to the carboxy-terminal glycine (G76) of the next.

Genes annotated directly (2):
- RNF31 (ring finger protein 31): enables, IBA; IEA
- IKBKG (inhibitor of nuclear factor kappa B kinase regulatory subunit gamma): enables, IEA

Identifier: GO:1990450
Synonyms: M1-linked ubiquitin chain binding
Parent terms: is a ubiquitin binding
